r2 part of ventral lateral lemniscal nucleus
Mus musculus (genes given as human orthologs), Harmonizome dataset Allen Brain Atlas Adult Mouse Brain Tissue Gene Expression Profiles

Set type: tissue
Association: gene-tissue associations by differential expression of gene across tissues
Measurement: gene expression by in situ hybridization

High expression (603):
DDX21, TMEM150A, RNF183, LYZL4, STAT2, TRAPPC6A, G6PC2, AGXT, C2CD3, ANTXR2, MYO5C, CNTD1, FRRS1, PSMB8, SERPINE1, KRT79, SSTR5, S100B, SMIM3, TMEM50B, CHIC2, KCNQ4, PEDS1, AHNAK, APOH,
RAB17, AP4B1, AP2M1, PLEK2, GCGR, TSEN2, NUP42, NOL12, PLIN5, MFNG, SERPINB1, RBM46, GPX4, MOBP, CNTNAP1, HES6, MND1, MAK16, BCL2L15, C6orf47, USP25, FGFR2, ABCA2, SLC50A1, KIF16B,
MYO1F, LCK, TINAGL1, MRPL21, LZTS2, NUDT2, ZNF595, MYH3, IAPP, FAM167B, GRAP, GIMAP6, C2orf76, NFASC, NEDD9, GTF2A2, IHH, ANKH, SCN3A, AIFM1, CCDC198, ETAA1, GJD3, NOX4, DMAP1,
ACTC1, PLIN3, ACSM2A, TAF3, NSUN3, AOAH, MAPK8IP2, RNASE6, UBL4B, SYDE1, RPRD2, ST6GALNAC1, UPK1A, EFEMP2, GYPC, CDH5, CDC25A, TMEM213, SLC44A1, PRDX1, TMEM150B, AAMDC, FAM78A, CTSE, METTL4,
FKBP11, PPP1R14A, UBE2M, SUPV3L1, SDCBP2, HYAL3, GIGYF2, PARP14, ZSWIM3, LRRC14B, CDC42EP1, ADHFE1, C9orf152, MYLK, TMEM267, FANCI, RNASE4, TRAM1, COL13A1, VWA1, CCR2, NDUFV3, PHOSPHO1, FANCB, KASH5,
SLC45A1, SLC22A6, HMG20B, TMEM215, NKAIN4, SNAPC5, SLAIN1, MKNK2, RCBTB1, RND3, YBEY, LAMA5, ATP1B3, UBE3D, LYPD5, KCNK5, SLC16A12, SHARPIN, PSAT1, RIOK2, PRDM9, ACTB, MMP11, CFAP74, PAQR3,
ARHGEF18, DNMT3L, NR1D2, SELENOP, RTBDN, ECM1, NDRG1, TCF15, CSTPP1, TRAPPC2, METTL13, EVA1C, NKIRAS2, PLLP, TTYH2, HSD17B2, CYP1A2, ASB13, TMEM242, TOP1MT, TNNI3, TMEM234, DET1, TUBA1B, GJC3,
VANGL2, NUDT4, MCAT, FITM1, CLDN18, MAP7, HIBCH, PRPF8, TRABD, CD177, PGAP6, CTNNAL1, GNG11, CYP2E1, APOBEC2, UBXN2A, PMP22, PIGN, SLC7A2, TAPBP, EML4, LBH, CSAD, BRI3BP, ADAMTS13,
GLUL, GJB1, ARHGEF10, RCC1L, ASGR2, D2HGDH, OARD1, NRN1L, RRN3, PLCXD3, MASP2, SPATA16, UFD1, MYO1C, RABL3, CRIPTO, ADAMTSL3, ARL14, ATP6V1B1, RMI1, FA2H, CDK1, CYB5D1, PNPLA2, EPRS1,
BRIX1, LMTK1, EMILIN1, DPPA4, FLT4, REEP5, CARHSP1, ENTPD7, NCAPH, CAVIN3, SH3BP2, SCRT1, ICAM4, RHBDF2, GBP4, MTRR, GSN, PDZK1, POMT1, CENPB, RASIP1, SOX10, CBR1, TTC21B, SH3BP1,
LITAF, NFE2L3, CRISPLD2, MANSC4, DTX3L, DTNB, INTS1, MMP20, XAF1, TSGA10IP, VAV2, RBM8A, CD247, PEX5L, TSPO2, LIPM, SULT1B1, MINDY2, DNAAF11, IMPA2, TPD52L3, TMT1B, P4HB, MAG, TOR1AIP2,
SLC26A9, NIPBL, AEBP1, SEC11C, PDE6D, DCTD, PAFAH1B1, HLA-DQA1, BGN, HERC2, S100A3, ASPNAT, GARS1, SGCA, STYXL1, ZNF263, TDRD3, SCLY, SLAMF7, PEX13, PLAC1, OGFOD2, PNPLA3, FAM228A, CDC42EP5,
ZFP91, CAPN9, CLDN11, NDE1, OLFML3, MMP14, KLHDC9, DSE, ITGB4, NDUFB4, GFPT2, PLEC, ITIH4, WASHC3, ELL3, ELMO1, TMEM81, TXK, SLC13A3, CCSER2, FHIP2A, TRADD, SBF1, GSTM4, MTA3,
HACL2, VPS37A, OR11A1, STK24, TIMM10, GSC, LCP1, SNX24, RLBP1, TMCC2, ACTBL2, CCDC83, DNAJC15, GFRA4, TSLIG3C, ABCC10, TMEM101, ENPP6, TLR6, METTL21A, CNDP2, PADI2, TUFT1, GNAS, TSPAN9,
SLC5A11, IFRD2, KLRG2, CCDC22, ZMAT5, COPE, MARCHF3, DAAM2, PIK3C2B, C11orf52, PROC, TEX55, LMAN2, MAP2K6, TOPBP1, KDM2B, RPS6, DNASE2, COASY, LSM4, RUFY1, TMA16, ALG8, CARNS1, MTHFD2,
MTA2, YWHAZ, TALDO1, SNRNP25, SOX18, SCP2, PLPP2, KCNAB3, MAB21L1, CYREN, SLC22A1, KRT25, GPR84, PRMT3, GPR39, KIF6, RHOBTB1, LDLRAP1, UHRF1, RSL1D1, ANKRD2, POFUT4, APP, INO80C, FGF1,
LIX1, CST8, RNASEH2A, SALL1, EPPIN-WFDC6, VWF, OR51I1, UFM1, CDX4, ZNF518B, CD74, CSHL1, TGM1, PACS2, BCAN, GPR34, CHCHD2, VWCE, SF3B4, FOXH1, KLK6, RCSD1, NGDN, SSRP1, BDKRB1,
KLC2, RAB3IL1, LYPD6B, SLC7A6OS, NFX1, RNASEH2C, GRHPR, SSC4D, F2, EMILIN2, PPL, GFAP, CRTAC1, RETSAT, ZNF420, ERBB2, HMGCS2, CEP63, TMEM202, OMA1, GSR, SCAMP2, IL12RB1, BLVRA, SSTR3,
RBM48, DAZAP2, IL1R2, RPL24, SLC39A4, P2RY10, P2RY2, ICAM2, TRIM36, DNAJC8, SH2D4A, MRPL12, ANAPC1, CDV3, ATP1A2, SVOPL, EIF3L, PTGDS, PHLDA2, ADAMTSL5, MIEN1, ZNF839, KRT26, TCAF2, TAF6L,
SLC16A4, RRP36, FGL2, ECHS1, MT-ND3, FBXO31, P2RX3, PICALM, UBIAD1, SECISBP2, DNAJC18, KIAA1614, KIF2C, AXDND1, PAF1, MBD5, CIMAP1C, AARS1, CERS2, ZGRF1, AREG, ABCA1, WNK1, HAPLN4, SGK2,
PCYT2, RAD51, EVI2A, NSUN2, ADAMTS4, SLC19A3, COX4I1, TRAF1, NDUFV2, OR13D1, TDRD9, RALGAPA2, HSD17B13, SNRNP35, SYPL1, ARL14EPL, BET1, COX14, RPS20, BCL2L10, WDR75, BUD23, NEK5, LRRC18, DSN1,
CSN2, SLC25A3, PARVG, GPR68, CAPZB, SLC44A4, RASGRP4, CRYBB1, ARF6, GNMT, LPIN3, HACL1, WSCD1, MEFV, RSPO4, TMEM63A, CCRL2, MBP, TPRA1, WNK4, MOGAT1, RSBN1, CABLES2, ANGPT2, BCAT1,
TMPRSS6, GPC6, CD81, S100A16, AGMAT, ARMH1, SMCR8, CD2, FTO, FBXO32, HMGCL, TADA1, TENT4B, MAPK13, CYP1B1, ACSL6, CHD6, CST9L, UBE4A, CD320, ANLN, CEP290, PDCD2L, ZFP82, SARNP,
NOP14, SENP7, CYP27A1, OR4B1, APLP1, FCHSD1, SUGT1, YWHAQ, ANGPTL2, COLEC12, ACCS, NOP53, ERMAP, RNF13, TREH, ZNF565, MAPK9, TBC1D10B, FIGLA, GALK1, PFN4, SLC2A1, TMEM86B, GATM, BMP15,
RBM18, ENPEP, PCOLCE2

Low expression (670):
LYPD8, CCDC27, FOXN2, FAM217B, UBA1, PCSK4, UHRF2, SLC35D1, TMEM236, SEMA6C, PCDHGB6, PREX1, DPEP2, ADGRF1, REM1, CBR4, TMEM54, EGR3, FAM124A, ZW10, SLC22A23, RFX6, GNG12, TAS2R10, PKHD1L1,
SLC30A7, TCF20, CPSF6, SLC37A1, WIF1, STRA13, EPGN, CRHR2, CYB5R4, SLCO6A1, RBM44, TECTA, MAP3K5, DTX2, BRD10, EXOSC1, VRTN, FAM227A, AMN1, OR4K1, KNL1, PTPRH, TRAPPC3L, GPR3, GPR142,
NFYA, MEIG1, APOA5, MS4A13, ZP3, ZNF277, GAS2L3, DCTN4, GSC2, PCDHB5, LAX1, BPNT1, RASEF, WNT7A, RB1, ADGRF5, CRIP3, CCDC34, ADORA2A, E2F5, SYCE2, XRN1, KIF26A, OPN4, MLIP,
NDST3, RXFP1, PCDHGB4, TRIP13, SIX5, SUSD4, PHETA2, LEFTY2, OR4M1, RUNX3, SRSF11, CD300LF, MIXL1, MYO1E, SPATA25, GLT6D1, P2RY6, RECQL4, KLRB1, CRMP1, GABRG3, AJAP1, GFER, CBFB, FSHR,
SYNPO, ALG10, STON2, PEX7, ACVR1C, XKR9, HES1, TRIM40, ZER1, IL21R, ZBTB2, MYO1H, MRPL11, SPINK8, NT5DC3, GPR22, NPY, PCDHGB7, KCNA4, TRUB1, MYO1A, IPO5, SPACA1, NR2F2, ADARB2,
LIN9, GPRIN3, SLC46A2, GDF1, DNAJC17, FBXL19, CCDC117, CRY1, CPSF4, GAS2L1, SLC39A1, ATP2B1, NT5M, PKD2L2, EID2B, TNRC6C, TMEM68, CDC25C, EGLN3, ACTR1B, AVPR1A, BBX, INS, BBS1, MMD2,
SLC12A1, CLEC16A, SEZ6L, CIAO2A, MTMR3, TXLNB, ZNF729, AGMO, RAB12, CHRNB3, QSOX2, SLC35F1, ARPC5, SLC24A4, ZDHHC2, CCDC90B, ZNF558, KLF6, EPHA6, PCDHA1, NUMBL, PTPN5, BCL11A, PAX7, ZFX,
MFSD12, SEMA3G, MIER2, ASXL3, ZC3H12B, NBEA, TAAR5, SLITRK6, ADORA2B, SARAF, MYO9B, ESYT3, FIRRM, SPG21, MFSD11, HEY1, CHRNA1, GRIP1, TAF9B, CNTNAP3, CNST, RNF7, DSG4, SLC1A3, SERP2,
RHBG, IL13RA2, STUM, GNG10, ALKBH8, PALM2AKAP2, BSX, ANKS1B, RABGAP1, MYCBP, FAM117B, NPRL3, ANKRD46, IGLON5, NOD2, GPR19, PCDHGA7, TMEM266, RNF186, HAND1, FCGBP, CBLN4, TET1, DNTTIP2, PCSK2,
LDHA, ALG6, PSME3IP1, TLR9, CFAP91, PDIA2, GPR179, SNX31, CACTIN, DTX3, CLRN1, RBM15, FAM110D, TFAP2E, NOP58, MYSM1, TMA7, NPC1L1, TCEAL7, TRIO, WDR77, GABRR2, LUC7L3, ING2, TNNT2,
C9orf40, IL36A, USP12, UNCX, LSM1, GPR62, CEBPA, RIBC2, FLRT3, CTDSPL, PAX2, DAGLA, TGIF2LX, SPOCK3, RPRM, UBE2D1, PRKCE, IL7R, ATG2B, SSBP3, LINGO2, SLC6A16, PRDM10, ZNF579, NUP153,
ASIC2, DPY19L3, ZNF488, GNB4, PPDPF, MGAM, DUSP9, PPIC, RMDN1, GTPBP1, OAS2, CA11, AWAT1, FZD6, SPATA31G1, TTLL10, CLDN22, GRB14, PRKG1, RBBP9, SPRED2, CHAF1B, CFAP97, CNOT8, MRPL57,
LMBRD2, SRP68, OR8D4, SUSD1, SYNJ2BP, NLGN2, HNRNPC, WDR54, RCAN1, RHBDL3, ZBTB39, PYROXD2, SF3B1, STK32B, ZNF428, S100A13, ROS1, SUCO, SLC2A10, NAGS, ARX, RHOF, GALR2, LDLRAD4, SPOPL,
OSTN, GOT1L1, MACO1, ZMYND8, TET2, CCDC180, TJP1, PGM5, C1S, ARHGAP5, DLG2, EBF1, ZNF628, PDZRN4, SRD5A1, WDR17, PASK, CASP6, CCDC138, SULF1, KBTBD2, SOCS3, SPAG6, UBALD1, IL6,
DDOST, RBFOX2, IL22RA1, SNAPC2, DNAH9, ATG14, CSPP1, RRM2, TMEM220, PIK3CG, METTL9, DNAAF6, SNX30, ATXN7L1, DNAH8, RAB3C, MTRFR, LHFPL1, MTCH1, EHD2, GRM2, ZDHHC17, LACC1, GTF3C4, SLC23A3,
RAMP2, C1orf21, RNASE11, CYP1A1, CUEDC1, GAL3ST2, CROCC, ASAH1, OSBPL8, SCAP, CDK6, XRRA1, ANKRD52, ARL4A, SH3RF1, CCND1, TBK1, PCDHGA11, GPATCH8, OS9, ST8SIA4, MPIG6B, CEP95, XKR7, FXYD7,
SLCO1B3, PRSS21, PCSK5, ZNF524, SLC17A4, SLC8B1, MTA1, STAT4, CGGBP1, FZD5, COL8A1, IMMP2L, NRP1, SRPK2, LOC100506944, FILIP1, NR4A3, LDB1, PAX4, POLQ, CCDC175, PLAUR, SLC16A7, CSDE1, RIPPLY2,
FGF7, PHF13, DNAJB9, ABL2, PCDH8, FPR2, NGRN, AGR2, UBA2, OTOF, SGSM2, KANK1, PRPH2, CDIPT, SLC25A29, TSSC4, TRIM11, PJA1, GNL3L, PTPRK, TBC1D21, UXT, SETDB1, FSTL4, NWD2,
SLC26A1, UTP14C, PRLHR, GRM7, ZNF175, DRC1, FOXL1, AVL9, CHMP1B, C20orf173, GFRA3, SRSF10, CEACAM20, APOL6, LGR6, FGF20, SNRNP40, CD300LG, PCDHGB2, PPP1R2, GNAI3, KDM4D, GPAT3, HUWE1, AGAP2,
DUSP14, YDJC, MAP9, MORN5, SHISA6, QTRT1, GASK1A, OTOA, NQO1, ATG16L1, TEX28, TBX6, CADPS2, CLK2, SERAC1, ZMYND15, ACKR2, LEMD3, FBXL16, MNX1, HPDL, KCNE3, PRODH2, TAB1, ACRV1,
BCORL1, C2CD5, MAGEL2, TSC2, REST, VANGL1, GPHA2, CCDC134, TMEM47, ATOH8, SYN2, NEU4, RRAGD, ZNF267, UGT3A1, BTG1, ROCK1, BLOC1S1, SCN7A, MYLK3, ATP5MC1, PEX11B, CRTC3, SREK1, FAM120C,
GRB2, TMEM44, NWD1, PCDHA7, OR1I1, GARNL3, ITGA8, UTP18, PPP3CA, PSME1, NELL2, MET, SYT9, ELP1, SLC40A1, LARGE1, EBF2, CACNA2D4, EPHX2, PTPRT, ADRA2B, RNFT2, MAST4, HPRT1, SLC24A5,
SUB1, TWIST2, ZNF142, RGS12, ALDH1A3, TRMT112, PCDHA11, FAAP100, TMEM237, SLURP1, ORMDL2, ZC2HC1B, CLSTN2, BRF1, SDC2, MRPS25, ACAP3, GPRASP1, GALNT7, C12orf56, CRLS1, NALCN, TNFAIP8, PM20D2, PSMD8,
HSPA12B, CRADD, SLC12A4, ACVR2B, TMEM229A, ZNF799, CRAMP1, UTP15, RNF215, ATG12, AQP1, EIF2S2, CYSLTR2, DYM, SLC1A6, MAP3K12, RPRD1A, ZFYVE27, CIMIP2B, TENT2, JUNB, RGS18, CEP70, SDHB, SLC30A4,
TRAIP, SLC1A7, OR10P1, ZNF771, SPOUT1, FAM53C, TBC1D1, IGSF21, INHBA, SSBP1, ZMYM4, SEMA3C, CNTN3, GSTM1, ZCWPW1, CDH11, CXCL14, PIGK, DGKB, TTLL8, DEDD, DDX19A, NDUFA7, NRARP, C10orf71,
DLG3, DPYS, MEAF6, GUF1, MED10, GDPD1, NR1H4, FGF2, CXorf65, HSD17B14, MEIOC, CTRC, LYAR, SMCO1, RCN1, GALNTL6, CLRN3, CHD8, RRAS, ITCH, LYPD3, TPMT, BORCS6, TFR2, ADAM17,
CDK10, PHF3, CSNK2A2, IZUMO1R, CXCL2, AK7, NCAPG2, PLPPR4, AR, ACAP2, OGG1, GUCY1B1, LDAF1, USP43, SLITRK3, CAMK1, R3HDM4, UPF3A, DSTYK, ZSCAN26
